# prolactin receptor activity

Organism: Bos taurus
Source: Gene Ontology annotations
Aspect: molecular function
Evidence codes: IBA biological aspect of ancestor

Combining with prolactin and transmitting the signal from one side of the membrane to the other to initiate a change in cell activity.

Genes annotated directly (2):
- PRLR (prolactin receptor): enables, IBA
- IL23R (interleukin 23 receptor): enables, IBA

Identifier: GO:0004925
Parent terms: is a cytokine receptor activity
